ELF4 (Homo sapiens): relations recorded in MSigDB transcription factor motif sets

ELF4 has its expression controlled by DBP; ELF1; ESR1; ESRRA; FOXA1; FOXO4; GABPA; GABPB2; GTF3A; HNF1A; HNF4A; HOXA9; ITGAL; LHX3; MAZ; MEF2A; MEIS1; MYOD1; NF1; NKX2-1; PITX2; REPIN1; SRF; TAL1; TCF3.
ELF4 has its expression controlled by TCF4; TFAP4; TP53; VDR; VSX1.